# serine import into mitochondrion

Organism: Gallus gallus
Source: Gene Ontology annotations
Aspect: biological process
Evidence codes: IBA biological aspect of ancestor; IEA electronic annotation

The process in which serine is transported from the cytosol into the mitochondrial matrix.

Genes annotated directly (2):
- SFXN3 (sideroflexin 3): involved in, IBA; IEA
- SFXN2 (sideroflexin 2): involved in, IBA

Identifier: GO:0140300
Parent terms: is a amino acid transmembrane transport; is a serine transport; is a import into the mitochondrion; is a carboxylic acid transmembrane transport
